# tRNA modification

Organism: Dictyostelium discoideum
Source: Gene Ontology annotations
Aspect: biological process
Evidence codes: IBA biological aspect of ancestor; IEA electronic annotation; ISS sequence or structural similarity

The covalent alteration of one or more nucleotides within a tRNA molecule to produce a tRNA molecule with a sequence that differs from that coded genetically.

Genes annotated directly (3):
- DDB_G0279155 (hypothetical protein): involved in, IEA; IBA
- DDB_G0291908 (hypothetical protein): involved in, IEA; IBA
- DDB_G0278943 (adenosine deaminase acting on tRNA 1): involved in, ISS

Genes annotated directly: involved in, IEA (15):
DDB_G0292448, DDB_G0275613, DDB_G0283445, DDB_G0268718, DDB_G0278491, DDB_G0287079, DDB_G0279743, thg1, DDB_G0289191, DDB_G0275667, DDB_G0275625, DDB_G0293222, gtpbp3, mettl1, qtrt1

Genes annotated directly: involved in, IBA (6):
DDB_G0276569, iptC-1, DDB_G0274745, iptC-2, wdr4, DDB_G0288723

Further genes annotated to more specific terms (59):
- DDB_G0288255 (hypothetical protein)
- elp4 (RNA polymerase II elongator complex subunit)
- DDB_G0271914 (CMP/dCMP deaminase, zinc-binding domain-containing protein)
- DDB_G0281619 (tRNA pseudouridine synthase)
- DDB_G0269348 (hypothetical protein)
- mocs3 (molybdenum cofactor synthesis 3)
- dnmA (DNA -methyltransferase)
- DDB_G0274073 (hypothetical protein)
- DDB_G0291816 (hypothetical protein)
- DDB_G0273135 (hypothetical protein)
- DDB_G0293682 (hypothetical protein)
- trmt5 (tRNA -methyltransferase)
- DDB_G0283061 (hypothetical protein)
- dus1l (tRNA-dihydrouridine synthase 1-like protein)
- bud32 (BUD32 family protein kinase)
- DDB_G0295715 (NOL1/NOP2/Sun family protein)
- DDB_G0285499 (hypothetical protein)
- DDB_G0288099 (adenosine deaminase, tRNA-specific)
- DG2033 (tRNA/rRNA methyltransferase SpoU family protein)
- elp1 (IKI3 domain-containing protein)
- DDB_G0268496 (hypothetical protein)
- ctu2 (cytosolic thiouridylase subunit 2)
- DDB_G0272442 (hypothetical protein)
- elp3 (GCN5-related N-acetyltransferase)
- DDB_G0278955 (hypothetical protein)
- DDB_G0277347 (hypothetical protein)
- dus4l (tRNA-dihydrouridine synthase 4-like protein)
- DDB_G0286567 (hypothetical protein)
- dus3l (CCCH-type zinc finger-containing protein)
- ctu1 (ATP-binding domain-containing protein 3)
- DDB_G0277081 (hypothetical protein)
- DDB_G0291299 (hypothetical protein)
- DDB_G0275399 (hypothetical protein)
- DDB_G0293548 (hypothetical protein)
- dus2l (tRNA-dihydrouridine synthase 2-like protein)
- trmt6 (tRNA (adenine-N(1)-)-methyltransferase non-catalytic subunit)
- DDB_G0289183 (hypothetical protein)
- DDB_G0283737 (hypothetical protein)
- elp2 (RNA polymerase II elongator complex subunit)
- DDB_G0293380 (hypothetical protein)
- nat10 (hypothetical protein)
- pus1 (tRNA pseudouridylate synthase)
- DDB_G0272030 (hypothetical protein)
- sepsecs (O-phosphoseryl-tRNA selenium transferase)
- DDB_G0271370 (hypothetical protein)
- DDB_G0267794 (hypothetical protein)
- DDB_G0286701 (hypothetical protein)
- DDB_G0268624 (UPF0405 family protein)
- trmt61 (tRNA (adenine-N(1)-)-methyltransferase catalytic subunit)
- DDB_G0273625 (hypothetical protein)
- DDB_G0282171 (hypothetical protein)
- DDB_G0273027 (hypothetical protein)
- DDB_G0274491 (hypothetical protein)
- trmu (tRNA -methyltransferase)
- pus3 (tRNA pseudouridylate synthase)
- DDB_G0288019 (CMP/dCMP deaminase, zinc-binding domain-containing protein)
- DDB_G0286161 (hypothetical protein)
- fsjA (rRNA -methyltransferase)
- DDB_G0267512 (hypothetical protein)

Identifier: GO:0006400
Parent terms: is a tRNA processing; is a RNA modification
Child terms with annotated genes: tRNA wobble base modification (29); tRNA dihydrouridine synthesis (5); tRNA threonylcarbamoyladenosine modification (5); charged-tRNA amino acid modification (3); tRNA methylation (23); tRNA pseudouridine synthesis (6); tRNA thio-modification (6); tRNA methylthiolation (1); tRNA acetylation (1); cyclic threonylcarbamoyladenosine biosynthetic process (1); mitochondrial tRNA modification (5)
